microRNA set: Cspp1
Species: Mus musculus
Database: miEAA, miRTarBase mature

microRNAs (1):
mmu-miR-9-5p
